Organism: Homo sapiens
Source: Enrichr library Elsevier Pathway Collection
Set type: genes taking part in a curated pathway
Resource: http://www.transgene.ru/disease-pathways/

Genes (56):
BAIAP2, C5, C5AR1, CCR2, CCR5, CDC42, CFL1, CXCL12, CXCL2, CXCL5, CXCL6, CXCL8, CXCR1, CXCR2, CXCR3, CXCR4, CYBA, CYBB, FPR1, GNA14, GNA15, GNAI1, GNAI2, GRB2, HRH4,
IQGAP1, ITGA4, ITPR1, LTB4R, MAP2K1, MAP2K2, MAPK1, MAPK3, MYLK, NCF1, NCF2, NCF4, PDPK1, PF4, PLCB1, PPBP, PRKCA, PRKCB, PRKCD, PRKCZ, RAC1, RAC2, RAF1, RHOA, ROCK1,
SHC1, SOS1, SRC, VAV1, VCAM1, WASF2

Set: Neutrophil Chemotaxis
